Organism: Homo sapiens
Source: ChEA3 tissue library, osteoblast
Content: genes co-expressed with the factor in samples of this tissue

Co-expressed genes (300):
AMMECR1L, PPP1R15B, AADAT, FAR1, IREB2, KMT5B, DESI2, ZMYND11, MTMR9, WAC, ZFP69B, PTP4A1, SEC24D, ASNS, PAFAH1B1, SMC5, PPP2R5E, KRAS, ZNF569, KIF1B, PAK2, CCDC47, ACTR2, METTL4, ZNF260,
VCPKMT, TRMT13, RAB14, ZNF770, LSM14A, SLAIN2, TASOR2, LATS1, TMX3, FOXJ2, ALKBH8, SEC24B, ZNF30, C5orf24, OTUD4, YME1L1, HIPK1, SLC30A5, DPY19L3, SCYL2, ELMOD2, UBP1, FCF1P2, CEBPG, FBXO11,
RIOX2, SSR1, RDX, RAB6A, RP11-835E18.4, MBTPS2, RC3H2, ZFP69, EFCAB10, MBLAC2, PPP3CB, TFCP2, FBXO30, ZNF507, CCNJ, FKBP14, EIF4G2, SLC37A3, AZIN1, NHSL2, KLHL20, MAP4K5, RBAK, ARCN1, ENTPD5,
SH3GLB1, TMEM167B, SENP6, ALG6, JRKL, KPNA3, PRKACB, NFYA, MFAP3, SGPL1, PGM3, SLC1A4, CCNT2, PPP1R12A, NARS1, WNK3, ARHGAP42, EXOC5, ZMPSTE24, FHIP2A, GAREM1, SEC63, UTP14C, GOLT1B, WDR41,
PRDM2, UBLCP1, TES, CILK1, PDIK1L, EPRS1, MTPN, MMGT1, KIF5B, ZNF41, PLEKHA8, CAMSAP2, CDC73, TMEM181, SPARC, ZHX1, WWP1, KLF6, KLHDC10, NEMF, USP47, MTMR2, ZNF134, DHX36, GPX8,
FERMT2, SETD2, PPP4R3A, ZBTB21, ADSS2, WDR82, TM9SF3, MTDH, SS18L1, ROCK1, GARS1, IPO8, KDELR2, AMMECR1, MAPK6, VPS36, EDIL3, TSEN15, COG5, TARS1, STX2, ATF7, SHOC2, NIPBL, RAP2C,
KCTD15, SLC38A1, ACVR1, PPP4R3B, ELP1, MAPK1, PUM2, PHLDB2, ZNF454, PAWR, FAM220A, ZNF24, TMEM267, DICER1, UBE3C, ARPC5, SERPINH1, ICE1, GRSF1, BCL9, SMIM13, SMC6, HSPA13, PSAT1, ZBED5,
ADNP, KLHL9, ARFGAP3, WDFY1, GLYAT, URI1, DNM1L, UFL1, GSPT2, ATL1, GUF1, AC006449.1, AC006449.2, TMEM168, LPGAT1, ALDH1L2, MED14, SEPTIN2, YWHAG, ZNF561, FAM120A, ZNF449, CPEB2, PHF20L1, KMT5A,
PRPS1P2, COL5A1, BACE1, TRAF5, RSPRY1, PABIR1, NUDT11, SLC30A9, WIPF1, ZNF25, VCAN, ARHGEF2, PITPNB, FAM168B, UBA5, SMARCAD1, ANKRD13C, MTHFD2, CBLL1, SACS, CALU, QSER1, YY2, NAP1L3, VKORC1L1,
CHSY1, NAV1, LYSMD3, CGGBP1, ZSCAN21, MED1, ZBTB6, DPY19L1, TMEM117, KLHL42, TOMM70, THAP12, SYPL1, UBE2G1, CEP290, THUMPD3, FAN1, TMEM167A, ABHD13, ZNF532, UBQLN2, HOMER1, BLTP3A, CUL3, WASF2,
USP46, MPHOSPH10, ZNF45, MEX3C, TRAM1L1, COL5A2, BBS7, EDEM3, GORAB, CCDC6, PICALM, RNF6, FKTN, RNF19A, PDPK1, RHBDD1, RP3-468K18.6, CCDC174, AGPS, XPOT, PXK, ANO6, ZNF112, STK39, PPP2CB,
ZFHX4, ZNF827, PLAC8L1, EXTL2, TDG, WDR47, PRKAB2, MARCHF7, TOR1B, CD164, MSRB3, FYTTD1, ABRAXAS2, PLS3, PARVA, BCLAF1, KIAA0232, ADAMTS2, SELENOI, YARS1, MARS1, RAB10, ELOVL4, UBE3A, RWDD4

Transcription factor: ZNF146 (zinc finger protein 146)
